Organism: Mus musculus
Source: PANTHER Pathway, Enrichment Map gene sets
Note: members projected from human orthologs

Genes (54):
- Gnb3 (guanine nucleotide binding protein (G protein), beta 3)
- Plcb4 (phospholipase C, beta 4)
- Gna14 (guanine nucleotide binding protein, alpha 14)
- Stx3 (syntaxin 3)
- Plcb2 (phospholipase C, beta 2)
- Prkcb (protein kinase C, beta)
- Cacnb3 (calcium channel, voltage-dependent, beta 3 subunit)
- Snap23 (synaptosomal-associated protein 23)
- Gng3 (guanine nucleotide binding protein (G protein), gamma 3)
- Cacnb2 (calcium channel, voltage-dependent, beta 2 subunit)
- Prkce (protein kinase C, epsilon)
- Gng4 (guanine nucleotide binding protein (G protein), gamma 4)
- Plcd1 (phospholipase C, delta 1)
- Gnb4 (guanine nucleotide binding protein (G protein), beta 4)
- Plcb3 (phospholipase C, beta 3)
- Trh (thyrotropin releasing hormone)
- Trhr (thyrotropin releasing hormone receptor)
- Prkch (protein kinase C, eta)
- Cacna1b (calcium channel, voltage-dependent, N type, alpha 1B subunit)
- Plcz1 (phospholipase C, zeta 1)
- Vamp2 (vesicle-associated membrane protein 2)
- Gngt2 (guanine nucleotide binding protein (G protein), gamma transducing activity polypeptide 2)
- Plcb1 (phospholipase C, beta 1)
- Gng8 (guanine nucleotide binding protein (G protein), gamma 8)
- Gnb5 (guanine nucleotide binding protein (G protein), beta 5)
- Tshb (thyroid stimulating hormone, beta subunit)
- Gng12 (guanine nucleotide binding protein (G protein), gamma 12)
- Gna11 (guanine nucleotide binding protein, alpha 11)
- Prkci (protein kinase C, iota)
- Cacna1e (calcium channel, voltage-dependent, R type, alpha 1E subunit)
- Prkcz (protein kinase C, zeta)
- Plcd4 (phospholipase C, delta 4)
- Prkca (protein kinase C, alpha)
- Plcg1 (phospholipase C, gamma 1)
- Vamp8 (vesicle-associated membrane protein 8)
- Cacna1a (calcium channel, voltage-dependent, P/Q type, alpha 1A subunit)
- Gnb1 (guanine nucleotide binding protein (G protein), beta 1)
- Vamp3 (vesicle-associated membrane protein 3)
- Gng2 (guanine nucleotide binding protein (G protein), gamma 2)
- Cga (glycoprotein hormones, alpha subunit)
- Plce1 (phospholipase C, epsilon 1)
- Cacnb1 (calcium channel, voltage-dependent, beta 1 subunit)
- Cacnb4 (calcium channel, voltage-dependent, beta 4 subunit)
- Gnaq (guanine nucleotide binding protein, alpha q polypeptide)
- Snap25 (synaptosomal-associated protein 25)
- Prkcg (protein kinase C, gamma)
- Prkcd (protein kinase C, delta)
- Gng7 (guanine nucleotide binding protein (G protein), gamma 7)
- Prkcq (protein kinase C, theta)
- Plcg2 (phospholipase C, gamma 2)
- Vamp1 (vesicle-associated membrane protein 1)
- Gng10 (guanine nucleotide binding protein (G protein), gamma 10)
- Snap29 (synaptosomal-associated protein 29)
- Gnb2 (guanine nucleotide binding protein (G protein), beta 2)

Pathway: Thyrotropin-releasing hormone receptor signaling pathway
Identifier: P04394
